MP_DILATED_MITOCHONDRION
Mus musculus, MSigDB 2026.2.Mm, Mammalian Phenotype Ontology

the luminal space of one or more mitochondria is increased in volume or area, usually with an increase of contained fluid

Exact source: MP:0011632

Members (21):
- Atpaf1 (ATP synthase mitochondrial F1 complex assembly factor 1)
- Cacna1s (calcium channel, voltage-dependent, L type, alpha 1S subunit)
- Chdh (choline dehydrogenase)
- Cmtm3 (CKLF-like MARVEL transmembrane domain containing 3)
- Ctns (cystinosis, nephropathic)
- Dguok (deoxyguanosine kinase)
- Erp44 (endoplasmic reticulum protein 44)
- Gfer (growth factor, augmenter of liver regeneration)
- Hacd2 (3-hydroxyacyl-CoA dehydratase 2)
- Hoxa11os (homeobox A11, opposite strand)
- Htra2 (HtrA serine peptidase 2)
- Lancl1 (LanC (bacterial lantibiotic synthetase component C)-like 1)
- Lrrk2 (leucine-rich repeat kinase 2)
- Mff (mitochondrial fission factor)
- Mpv17 (MpV17 mitochondrial inner membrane protein)
- Mtfmt (mitochondrial methionyl-tRNA formyltransferase)
- Muc2 (mucin 2)
- Orai1 (ORAI calcium release-activated calcium modulator 1)
- Pex1 (peroxisomal biogenesis factor 1)
- Slc8a1 (solute carrier family 8 (sodium/calcium exchanger), member 1)
- Sod1 (superoxide dismutase 1, soluble)
